Gene list: Spastic tetraparesis
Species: Homo sapiens
Database: Enrichr library DisGeNET
Set type: genes associated with a disease
Resource: https://www.disgenet.org

Genes (24):
ALS2, DNER, EARS2, EIF2S3, ERLIN2, EXOSC8, FA2H, GM2A, GSS, IFIH1, KCNJ6, KCNQ2, L2HGDH, LIPT1, LYRM7, MFSD2A, MOCS1, PAFAH1B1, PNP, PSAP, PSEN1, SLC18A2, STAMBP, WDR62
